# resistance to chemicals: increased (BAR0329-2-methoxyquinolin-6-yl]methyl}piperazine-1-carboximidamide))

Organism: Saccharomyces cerevisiae S288C
Source: Saccharomyces Genome Database phenotype annotations

Genes whose perturbation gives this phenotype (5):
- IPT1 (inositolphosphotransferase): null, classical genetics PMID:20726898
- DNM1 (dynamin-related GTPase DNM1): null, classical genetics PMID:20726898
- SKN1 (beta-glucan synthesis-associated protein SKN1): null, classical genetics PMID:20726898
- MCA1 (Ca(2+)-dependent cysteine protease MCA1): null, classical genetics PMID:20726898
- MDV1 (Mdv1p): null, classical genetics PMID:20726898

Parent terms: is a resistance to chemicals: increased
